Organism: Saccharomyces cerevisiae S288C
Source: Gene Ontology annotations
Aspect: cellular component
Evidence codes: IBA biological aspect of ancestor

Genes annotated directly (2):
- BRE1 (E3 ubiquitin-protein ligase BRE1): part of, IBA
- RAD6 (E2 ubiquitin-conjugating protein RAD6): part of, IBA

GO term: HULC complex
A ubiquitin ligase complex that contains two RING finger proteins, which have ubiquitin ligase activity, in addition to a protein with ubiquitin-conjugating enzyme activity; catalyzes the ubiquitination of histone H2B at lysine 119 (or the equivalent residue). In Schizosaccharomyces the subunits are Rhp6, Shf1, Brl2/Rfp1 and Brl1/Rfp2.
Identifier: GO:0033503
Parent terms: is a ubiquitin ligase complex; is a ubiquitin conjugating enzyme complex; part of chromatin
